Organism: Homo sapiens
Source: SMPDB, Enrichment Map gene sets

Genes (31):
- SLC22A6 (solute carrier family 22 member 6)
- SLC7A7 (solute carrier family 7 member 7)
- ATP1A2 (ATPase Na+/K+ transporting subunit alpha 2)
- SLC14A2 (solute carrier family 14 member 2)
- SLC7A5 (solute carrier family 7 member 5)
- ATP1B1 (ATPase Na+/K+ transporting subunit beta 1)
- SLC22A2 (solute carrier family 22 member 2)
- NR3C2 (nuclear receptor subfamily 3 group C member 2)
- SLC38A4 (solute carrier family 38 member 4)
- ATP1B3 (ATPase Na+/K+ transporting subunit beta 3)
- SLC12A1 (solute carrier family 12 member 1)
- SLC7A9 (solute carrier family 7 member 9)
- ATP1A1 (ATPase Na+/K+ transporting subunit alpha 1)
- ATP1B4 (ATPase Na+/K+ transporting family member beta 4)
- ATP1A3 (ATPase Na+/K+ transporting subunit alpha 3)
- SLC12A3 (solute carrier family 12 member 3)
- SLC6A20 (solute carrier family 6 member 20)
- SLC1A1 (solute carrier family 1 member 1)
- SLC3A1 (solute carrier family 3 member 1)
- ATP1A4 (ATPase Na+/K+ transporting subunit alpha 4)
- SCNN1G (sodium channel epithelial 1 subunit gamma)
- SLC7A8 (solute carrier family 7 member 8)
- SLC12A6 (solute carrier family 12 member 6)
- SLC7A6 (solute carrier family 7 member 6)
- CLCNKA (chloride voltage-gated channel Ka)
- SLC3A2 (solute carrier family 3 member 2)
- SCNN1D (sodium channel epithelial 1 subunit delta)
- SCNN1A (sodium channel epithelial 1 subunit alpha)
- FXYD2 (FXYD domain containing ion transport regulator 2)
- ATP1B2 (ATPase Na+/K+ transporting subunit beta 2)
- SCNN1B (sodium channel epithelial 1 subunit beta)

Pathway: Hydrochlorothiazide Action Pathway
Identifier: SMP0000100
